# Charcot-Marie-Tooth disease

Organism: Saccharomyces cerevisiae S288C
Source: Alliance of Genome Resources disease annotations
Evidence codes: IEA electronic annotation; IGI genetic interaction; IMP mutant phenotype; ISS sequence or structural similarity

A neuromuscular disease that is characterized by a slowly progressive degeneration of the muscles of the foot, lower leg, hand and forearm.

Associated genes (15):
- ALA1 (alanine--tRNA ligase): implicated, IGI based on AARS1 (Hsa) PMID:37010095; ISS based on AARS1 (Hsa) PMID:30124830
- ATP6 (F1F0 ATP synthase subunit a): implicated, IMP PMID:24316278; ISS based on MT-ATP6 (Hsa) PMID:24316278
- CSG2 (mannosylinositol phosphorylceramide synthase regulatory subunit): implicated, IGI based on GDAP1 (Hsa) PMID:33477664
- DED81 (asparagine--tRNA ligase DED81): implicated, ISS based on NARS1 (Hsa) PMID:38495304
- DPL1 (sphinganine-1-phosphate aldolase DPL1): implicated via orthology, IEA based on Sply (Dme)
- FIG4 (phosphatidylinositol-3,5-bisphosphate 5-phosphatase): implicated via orthology, IEA based on FIG4 (Dme)
- FZO1 (mitofusin): implicated via orthology, IEA based on MFN2 (Hsa), Marf (Dme)
- GRS1 (glycine--tRNA ligase): implicated via orthology, IEA based on GARS1 (Hsa), GlyRS (Dme)
- GRS2 (putative glycine--tRNA ligase): implicated via orthology, IEA based on GARS1 (Hsa), GlyRS (Dme)
- GTT2 (glutathione transferase GTT2): marker via orthology, IEA based on GSTT2 (Hsa)
- RET1 (DNA-directed RNA polymerase III core subunit RET1): implicated via orthology, IEA based on POLR3B (Hsa)
- ROM1 (Rho family guanine nucleotide exchange factor ROM1): implicated via orthology, IEA based on exc-5 (Cel)
- ROM2 (Rho family guanine nucleotide exchange factor ROM2): implicated via orthology, IEA based on exc-5 (Cel)
- TYS1 (tyrosine--tRNA ligase TYS1): implicated via orthology, IEA based on TyrRS (Dme), YARS1 (Hsa)
- YMR1 (phosphatidylinositol-3-phosphatase YMR1): implicated, ISS based on MTMR2 (Hsa) PMID:28934386

Further genes annotated to more specific terms (30):
- MSD1 (aspartate--tRNA ligase MSD1)
- BUD16 (putative pyridoxal kinase BUD16)
- BUD17 (putative pyridoxal kinase BUD17)
- PRS4 (ribose phosphate diphosphokinase subunit PRS4)
- GEA1 (Arf family guanine nucleotide exchange factor GEA1)
- HXK2 (hexokinase 2)
- NGK1 (hexokinase)
- COX18 (membrane insertase COX18)
- PRS2 (ribose phosphate diphosphokinase subunit PRS2)
- CDC48 (AAA family ATPase CDC48)
- STE4 (G protein subunit beta)
- HXK1 (hexokinase 1)
- GLK1 (glucokinase)
- SHY1 (cytochrome oxidase assembly protein SHY1)
- PKP1 (protein kinase PKP1)
- SYM1 (ethanol metabolism protein)
- TPP1 (polynucleotide 3'-phosphatase)
- COX13 (cytochrome c oxidase subunit VIa)
- DYN1 (dynein heavy chain)
- KRS1 (lysine--tRNA ligase KRS1)
- VPS1 (dynamin-like GTPase VPS1)
- GEA2 (Arf family guanine nucleotide exchange factor GEA2)
- HCS1 (ATP-dependent 5'-3' DNA helicase HCS1)
- YPT7 (Rab family GTPase YPT7)
- MES1 (methionine--tRNA ligase MES1)
- PRS1 (ribose phosphate diphosphokinase subunit PRS1)
- PRS3 (ribose phosphate diphosphokinase subunit PRS3)
- EMI2 (putative glucokinase)
- HTS1 (histidine--tRNA ligase)
- YVC1 (Yvc1p)

Identifier: DOID:10595
Synonyms: Charcot Marie disease; Charcot Marie Tooth hereditary neuropathy; Charcot Marie Tooth muscular atrophy; Charcot Marie Tooth syndrome; CMT - Charcot-Marie-Tooth disease; hereditary areflexic dystasia
Parent terms: is a motor peripheral neuropathy; is a neuromuscular disease
Child terms with annotated genes: Charcot-Marie-Tooth disease type 2 (15); Charcot-Marie-Tooth disease type 4 (10); Charcot-Marie-Tooth disease type X (5); Charcot-Marie-Tooth disease intermediate type (7); Charcot-Marie-Tooth disease type 6 (3)
